# Autosomal Recessive Cutis Laxa

Organism: Homo sapiens
Source: Rat Genome Database disease ontology annotations
Evidence codes: EXP inferred from experiment

Genes annotated directly (1):
- FBLN5 (fibulin 5): EXP from CTD PMID:12189163

Further genes annotated to more specific terms (10):
- ALDH18A1 (aldehyde dehydrogenase 18 family member A1)
- ATP6V1A (ATPase H+ transporting V1 subunit A)
- ATP6V1E1 (ATPase H+ transporting V1 subunit E1)
- LTBP4 (latent transforming growth factor beta binding protein 4)
- GBE1 (1,4-alpha-glucan branching enzyme 1)
- ATP6V0A2 (ATPase H+ transporting V0 subunit a2)
- EFEMP1 (EGF-like fibulin extracellular matrix protein 1)
- LTBP1 (latent transforming growth factor beta binding protein 1)
- PYCR1 (pyrroline-5-carboxylate reductase 1)
- EFEMP2 (EGF-like fibulin extracellular matrix protein 2)

Identifier: DOID:9002034
Synonyms: recessive cutis laxa
Parent terms: is a autosomal recessive disease; is a cutis laxa
Child terms with annotated genes: autosomal recessive cutis laxa type II classic type (5); autosomal recessive cutis laxa type III (2); autosomal recessive cutis laxa type I (5)
